Bacillus sp. N16-5: curated Gene Ontology annotations
Source: UniProt-GOA
Evidence codes: IDA direct assay

beta-mannosidase activity (molecular function, GO:0004567)
- manA (Endo-1,4-beta-mannosidase): enables, IDA PMID:15316858
